L-phosphoserine phosphatase activity
Bos taurus, Gene Ontology annotations

Catalysis of the reaction: O-phospho-L-serine + H2O = L-serine + phosphate, on a free amino acid.

Identifier: GO:0036424
Parent terms: is a phosphatase activity
Aspect: molecular function
Evidence codes: IBA biological aspect of ancestor; IEA electronic annotation; ISS sequence or structural similarity

Genes annotated directly (1):
- PSPH (phosphoserine phosphatase): enables, IEA; ISS; IBA
